Factor: UBTF (upstream binding transcription factor) (part 2 of 5)
Species: Homo sapiens
Database: GTRD 20.06
Method: at least one ChIP-seq meta-cluster of the factor in the promoter, -1000 to +100 bp from the transcription start site

Bound genes, continued:
TMEM9B, TRIM24, PPA1, CDC42, MTNR1B, EVX1-AS, LOC124906209, BRWD1, ENSG00000233509, ZNRF3-AS1, COMT, ENSG00000278952, C11orf58, TMT1B, ASAH1, SHCBP1L, TIAM1-AS1, CDC25C, PTPN6, KCTD1, OPN3, MOV10L1, RPL7A, PPP1R16A, RGS9,
NKX6-1, ZBTB4, SELENOV, ENSG00000259827, PHOSPHO1, TRMU, GPATCH2L, ENSG00000283196, C18orf54, ENSG00000255136, FGF14, SAPCD2, EDRF1-DT, CSGALNACT1, NDUFAF3, PARM1, ENSG00000223508, MIR4733HG, PRXL2A, ENSG00000256073, IER2, KTN1-AS1, LATS1, LAMA2, GATAD1,
XPOT, TREM1, INPP5F, CEP43, KCNB2, BCL2L1, STXBP3, AAGAB, SUCO, BICRAL, POP5, DKC1, BICRA, AF106564.1, SMIM14, PSMA6, ZNF839, RNU6-7, HIBCH, CCDC62, NCKIPSD, IVD, NPM1, SPATA1, RHOU,
CCT2, WDR73, CTNNB1, CCDC107, LINC01605, AC021016.3, NUP85, ENSG00000223653, SEC22C, IFT81, PRMT8, MARCHF10-DT, SACS, IL4R, ENSG00000215838, CALD1, ZNF286B, EFHD1, ENSG00000254779, ZNF518A, ARL6IP6, ALDH1A2, ZDHHC16, LNPK, SLC38A10,
MAPK8IP2, CA4, OGFOD1, ENSG00000267740, ENSG00000257052, AC022201.2, SNORA21, PSMB5, NRROS, CFDP1, MON2, ENSG00000245750, CAMLG, MAP4K4, CCDC66, RGS9BP, CRIPTO, RASL11A, RF02164, ENSG00000279140, PDE1C, COL6A2, SPG11, TOGARAM1, C1S,
HSD17B4, ANKEF1, C2CD3, ALS2, TRIM45, MTRF1L, DNAJC4, SLC46A3, ENSG00000267750, ZRANB3, CLIC1, CENPC, SLC38A4-AS1, GPBP1L1, PAAF1, IL17D, CCDC24, ENSG00000271029, ZBTB14, C1orf35, ENSG00000272502, PTPRS, ENSG00000224897, SOS1, USP37,
CCDC3, KANK1, CLASP1, UQCC1, CDH3, PMS2P3, HOMER1, DNAJC24, MPLKIP, PXDN, TMEM147, ST3GAL4, CYREN, FAM222B, RNVU1-2, ENSG00000270332, CLDN23, TBL3, NME2, EFCAB11, FLJ38576, CCPG1, INTS11, ENSG00000167807, DRAM1,
TFAP4, TUBG2, AL034428.1, SRGAP2B, ADAM15, GHITM, ENSG00000249898, NIPSNAP2, MIR548AW, RNFT2, MIR4727, ALG11, THAP7-AS1, USP8, MYORG, HIF1A-AS3, PSMC5, CPSF4L, AC093503.1, DEDD, ZBTB43, TGFB2, FRMD5, CCT3, ENSG00000261326,
NDUFB6, VDAC3, UBAC2, RPS2, HERPUD2, ENSG00000279908, SUPV3L1, ATG7, LINC03235, KMT5A, SNORD101, AC011455.1, LOC105372295, PLEC, PLEKHG3, CDC27, WDR37, ENSG00000218586, CCDC102A, FABP5P3, LOC124903931, ATXN1L, MTDH, TMOD1, ATP10D,
RSPRY1, TRAF1, ZSWIM9, ZNF267, HMGCS1, RBFOX2, HIVEP1, PDZRN3, MOSMO, ALDH1L1, GGCX, TRAF4, AC008608.2, CD82, CNIH3, LINC01252, LOC105370103, DOP1B, RRP36, AC026191.1, RPUSD1, NHERF2, SMARCA2, KANSL1-AS1, SBDSP1,
ARX, C19orf44, AL133346.1, LAMTOR5-AS1, NEXN, PELO-AS1, WDR31, FSCN2, RPS3A, TMEM51-AS1, CAP1P2, TCOF1, FOXO3, PSMC3IP, PNPLA6, LSM14B, GORAB-AS1, PHKG2, OAF, RICTOR, ENSG00000244479, URB2, COA7, SERF2, CPED1,
HTRA2, AC019131.1, FOXF1, CLPTM1L, TAGLN, HYKK, LINC01623, OTULIN-DT, INSM1, TMCC2, RASSF8, YY1, ZNF765, SLC26A11, CRAT, MAPK8IP3, ZCCHC17, IMMP2L, RPLP1, PRKRIP1, LINC01844, ENSG00000275468, FHOD3, TGM2, SRP14-DT,
BET1L, LIPA, MBL1P, RANGRF, SLC12A7, GMDS-DT, CCND1, THAP1, PTEN, POT1, TMCC3, RPS17, PAX7, AC116036.2, CA5BP1, CLBA1, ENSG00000278144, ZNF791, CLPSL1, CCAR1, FAM221A, ANKRD42-DT, EHD4, DENND1C, ENSG00000260714,
MMP2, ACAP3, KLHL11, GIGYF2, ZFYVE1, USP19, MIS12, SAMD10, NUP93-DT, CCDC32, C16orf86, LZTS3, AC022509.3, WDR11, SHLD3, SPAST, ZXDC, NFIB, FAM111A, ENSG00000274864, PPP1R9A, MAPKAPK3, INPPL1, MFSD6, FAM161B,
ZNF75A, AC010422.2, FAM86JP, SLU7, OR7E14P, MIR1284, ENSG00000263293, NCOA2, VASP, ZNF432, GPR143, ENSG00000280607, ANO8, RNGTT, BORA, TCP11L1, AC005786.2, FURIN, H3C10, TCAIM, ENSG00000257830, PROSER1, HDLBP, AC090607.5, CGRRF1,
RUBCNL, NAMPT, AP001046.1, SLITRK5, ENSG00000263212, NXPH2, PNMT, NBPF12, ENSG00000261029, ENSG00000276185, HSD17B1-AS1, LRRC49, NIF3L1, XRCC3, NDUFAB1, AC079336.1, SP4, ZNF570, ENSG00000260282, TFR2, ASPSCR1, TXNDC9, ENSG00000255519, ENSG00000280161, GLCCI1,
ERICH5, AKAP2, NOP16, MET, ENSG00000233672, COSMOC, CHCT1, STX5-DT, WDR62, AP000894.4, RTRAF, ZNF675, USP34, RPA3, CROCCP2, LOC124904890, RBM14-RBM4, CCDC148, HSBP1, DEF8, MICU2, RAPGEF5, COL16A1, PTK2B, SNX1,
RNVU1-15, NFKBIA, ENSG00000188185, PLEKHG1, AL354892.1, PPP1R2, SLIT3, EFNA3, AL645939.4, UBAC2-AS1, ENSG00000267417, MEAK7, AL590705.1, FDXR, AL135818.2, NDST3, TBC1D16, NOL7, GPR153, ODF2, GFOD3P, EXOC3, OLMALINC, MYG1, THUMPD3,
INSR, KDM4A, LMTK2, NUCLEOLIN, MANEAL, CDIN1, CDK6, TMEM126A, RBM14, METTL15, TPM3, H2AC6, SDHAP1, ZFPM2, ENSG00000188365, EDDM13, PRSS8, SPCS1, ENSG00000280122, TTC21B, KCNB1, GPBP1, ENSG00000144785, LINC01779, USO1,
CHN2, CNDP2, ELP6, ENSG00000279742, NACA, RTBDN, ENSG00000229947, ATP7B, PRKAA1, ENSG00000282682, ENSG00000236099, CPNE1, PRIM2, MYEOV, FRG1-DT, CDADC1, EIF4EBP2, NCAM1-AS2, COMMD5, TIGD1, USP17L18, ENSG00000223612, CNNM2, CDC14A, PEAK3,
CABLES1, THOP1, ENSG00000237004, ODAD4, FAM86DP, EGR2, CADM2, MATCAP2, AL513320.1, OSBPL11, MRPS12, MDGA2, CASC3, ENSG00000273249, CISH, RAE1, PPP3R1, CSTPP1, RHOV, RPS5P3, SMIM29, ZFAND4, SAMD4A, BCAM, AMER1,
NANS, UQCRFS1-DT, ENSG00000230337, APLP2, UNK, DOLPP1, MTHFD1, ENSG00000266969, MAP3K11, DPH6, SSU72-AS1, MIR4512, TMCO1, CDCA3, COMMD10, COMMD7, SNORD55, STEAP3, SLC12A2-DT, TMEM267, AL049874.3, DPYSL3, TMEM253, NMNAT3, BRPF3,
S100A2, DHDDS, CDH13-AS2, A2M-AS1, ID2, GLUD1P3, NIPA2, FGFR3P6, RNU6-826P, PTPMT1, DDX27, LOXL1-AS1, TBX21, FRG1BP, KCTD5, STIM1-AS1, TMEM222, ENSG00000279629, THRB, IMMP1L, TLK2, OARD1, ECHS1, SNX24, CARS2,
RASA2, CCNG2, UBB, DHRS4L1, GNB1, ARMC5, CTDNEP1, ENSG00000238259, KHDRBS1, S100A11, ZBED4, MRPL48, IGFBP3, TKFC, LRRC8B, KIAA1958, DUSP28, CDK1, CATSPERG, NDUFB1, PIGO-AS1, SCMH1-DT, SORT1, AKIRIN2, ERMAP,
ZNF337-AS1, FAM3C, RNF103-CHMP3, SNAPC3, FIGNL1, IPO13, LIG1, MAGOHB, MT-ATP6, ZNF266, AP006621.1, AC092944.1, ENSG00000280417, OS9, MAGED1, ZNFX1, KY, SPC24, AL160313.1, ENSG00000237298, AKAP8, LINC02210-CRHR1, HERPUD2-AS1, CEP63, EFCAB14,
DSG3, CC2D1B, VPS25, NDRG2, CAPN10-DT, ANKS3, SNCA, ADRA2B, PNPLA5, TMEM70, RNA5SP29, WWOX, ITGB4, MRPS7, NTMT1, DSN1, TCAM1P, NPTX1, EIF4E2, ENSG00000228350, NKAPD1, CDC42BPG, ENSG00000256742, CARD11, ENSG00000246250,
CATSPER2P1, CYLD, GOSR2, MED23, WIPI2, ZNF213-AS1, RPS3, KLHL3, AKAP1, ABHD2, MVB12A, ZCWPW2, ENSG00000236519, FBXO41, SMAD7, TOB1-AS1, MIR3667HG, STARD6, ATP13A2, ENSG00000235518, XK, PIGBOS1, P4HA2, UBE2C, MIR5700,
C11orf96, STRA6, AL358790.1, PRKCE, OPTN, ITGB5, SLC66A2, ANGEL1, EMC10, KIF11, TMEM39B, RPS14, HMSD, SKAP2, NUP98, ETV4, AP002433.1, TRIB1, ORC4, GTPBP2, ENSG00000245059, POLD2, KMT2C, BRAP, FAM171A2,
OTUD6B-AS1, RBM22, TMEM97, SEPTIN8, RRAS, PTPRK, NIPA1, PKN3, ZNF541, AL117379.1, LRRC43, STAM-DT, RBM19, DNAAF1, ZC3H18, DUSP4, AKAP3, SEC61A2, GTF2H1, AK3, TNIP1, RFX7, GPR161, MIR4438, TLE6,
NDFIP1, COMMD6, ST3GAL6, ENSG00000267778, ZNF81, AC008676.1, CBX5, SPMIP8, DBI, SCNN1A, ABHD12B, ING5, PGBD1, CBLB, ENSG00000247735, RAB8A, TOR2A, MAP2K4, MIR6825, FAM204A, ENSG00000273270, PSMD6, LGALSL, LLGL2, TWIST2,
SP3, RPUSD4, TOLLIP-DT, KLF16, ADAM22, ZNF773, AF213884.3, HACD2, GTF3A, IFI27L1, USE1, SCAMP2, ENSG00000259784, AL359711.2, YPEL2, ENSG00000272139, PDE8A, ADAMTS15, FEN1, SLC9A7, ENSG00000255507, WLS, AC006483.2, LRRC51, AC104564.2,
OSER1, DPY19L3-DT, SLFN12, AC119427.1, EPS8, VSIG10, MRPS14, HAUS8, AC064801.1, RPS4XP16, SLC35A3, AFG1L, COG1, ZNF19, ENSG00000223813, XKR6, SLC2A4, ROR2, VTI1B, ENSG00000271200, AC008738.1, ENSG00000236355, AP5S1, SIM2, ZSCAN32,
SLFN5, ENAH, AL591845.1, NXF1, FYRD1, FAM181B, AC087289.2, HARS1, DNAH8, PPP4R3A, IMP4, KCNAB3, TUBA8, DACH1, BCL7B, AC243585.2, PDCD7, UBA5, VOPP1, PALM3, FNIP1, PTGES3L, NUP54, SHISA9, FER,
TUSC3, SETD1A, RASL11B, ENSG00000272524, ANKRD29, PCBP1-AS1, ACIN1, ATP13A3, UPRT, ZBED11, FBXW8, CDYL-AS1, WDR93, FKBP7, ZNF585B, GNPNAT1, TMEM131, ARHGEF4, MRPL36, LYRM1, RFC2, STAG1-DT, ENSG00000259687, TMED1, TMEM198,
FUNDC2, LOC100289230, MT-TN, TMCC1-DT, KCNC4-DT, ZC3H7A, TWF2-DT, NCS1, AC104521.1, ENSG00000283352, TMEM130, ENSG00000235782, ZNF354B, VGLL2, HTD2, METTL6, GAMT, BTNL9, SUSD4, KCNK6, CCDC134, ENSG00000262831, GMNN, PAQR9, MCFD2,
SLC17A9, ELOVL1, DRG2, NEK4P2, RPL26, SPARC, ATAD2B, AC121338.2, NXT1, EPHB4, CD55, SPACA5, CEP76, ORMDL1, LINC01502, SLC9A5, PLXNB1, FKBP15, ING1, ENSG00000255663, TMEM117, TYW5, LINC01607, MIR661, L2HGDH,
ZNF790, HMG20A, NGRN, AC079313.2, SLIRP, ZNF143-AS1, POPDC1-AS1, TRAF5, NUP160, ART5, QDPR, ANKRD17-DT, TWNK, SLC10A3, CLN5, OPA1, ENSG00000260101, AL118558.3, ENSG00000196951, GBA1LP, RBPMS, FAAH, REEP3, CHIT1, IBA57-DT,
IFNGR2, SH3BP1, MCU, LPGAT1-AS1, ENSG00000267312, AC022154.1, MAN2C1, KDM2A, VCL, TOPBP1, CCDC110, ENSG00000276805, MDFIC, ZNF146, RMRP, ATF6-DT, KCNC1, AARS2, MXD4, SORBS3, NHSL1, GNG2, AL596094.1, CC2D2A, ENSG00000255104,
FAM86GP, RYK, ENSG00000267299, BSNDP4, ADRA1B, HDHD5, TMTC1, SEC11C, AC073263.2, TPRG1L, GSTZ1, LINC02271, THSD4, C12orf75, ENSG00000261884, MRS2, LINC00847, GEMIN7, NOC4L, AC115618.2, APOBEC3H, ZNF24, LINC01124, ETHE1, CDK10,
NPLOC4, MYO3A, ENSG00000245552, SNU13, UBE2D2, LYRM9, ZNF396, PLEKHM1P1, EVPL, GUCY1B2, PTGES2, TMEM87A, ABCD1, PPT1, F3, RANBP3, SEC23A-AS1, MAP2K2, LDLRAD4, ERCC6L2, RASD2, PXT1, FGF8, ANKRD13C-DT, RASSF5,
GUSB, RPL4, SRR, ENSG00000139323, CCSAP, TBC1D30, ABCF2, WDR13, KCNA4, UQCC4, DSG2, ZNF436, HHEX, FBXO36, ADD3, AC087521.3, PRDM1, SMURF2, TLN1, NFATC2IP, ITGA9-AS1, SKIC2, PHC1, KDM7A-DT, RBPMS2,
ANKRD20A18P, RN7SL600P, KLF14, TMEM41B, USP2-AS1, FHOD1, PRELID3B, RECQL, MYCL, CLPSL2, LINC00881, SNORD59A, ZNF668, ENSG00000272853, LOC100287290, ISY1, FAM53A, ASB6, TAF2, WASHC5, ZNF572, AC026124.2, SDCBP2, ZNF699, PPP2R5E,
SGMS1, PEDS1-UBE2V1, KDM5B, RGS5, GTF2B, TRMT1L, SLC2A4RG, ZNF260, NIPAL1, ESRP2, EXOSC2, ENSG00000233565, TBC1D9, LINC00910, AL390718.1, LRPAP1, TENT2, AL132712.1, BX323046.1, GIPC1, LOC124904411, GGPS1, NUDCD2, SMIM26, ENSG00000251161,
NFRKB, SNX11, CD300A, MTHFR, ENSG00000216775, WWC2-AS2, DNAAF2, LINC01409, AC112721.2, HOMER3, AP2A2, MMP7, ATAD1, ANKHD1-DT, LINC01471, COPS8-DT, RHBG, MBTPS2, ATL1, C12orf57, PDK3, TMED7-TICAM2, ENSG00000267314, ELK4, ENSG00000271099,
CAPN1-AS1, SPHK2, LYSMD2, TMX2, TMEM18, KDM5A, FAM13B, AC079203.2, CADM1, EYA1, LRCOL1, LRBA, ZNF622, CORO2B, TTC23, SEMA5A, UGCG, ENSG00000275945, DDX23, AKNA, HP1BP3, RHEB, RAET1L, RAB31, MAF,
AL590714.1, CDKN1A, RPS6KA5, SLC35F2, MYO10, ALDH5A1, OLFML2A, FZD4-DT, LYRM2, THAP8, BCAR3, C2orf15, EMG1-1, GPM6B, LOC105374971, ENSG00000213386, NCK2, ENSG00000226465, VTI1A, CDC37L1, NUTM2A-AS1, STOX2, MYC, RUSF1-DT, ADGRE2,
ENSG00000213904, NOP2, XAF1, RPS15A, SPPL2B, LRFN2, CSGALNACT2, TAT-AS1, USP10, DIAPH1-AS1, RNU1-98P, MAPK7, ENSG00000250407, DDX3X, SHPRH, ANKH, ENSG00000197912, DHX8, ENSG00000280331, MPV17L2, ENSG00000261242, CD276, USP45, TOMM20, SGF29,
RMP24, NECTIN3, BHLHE41, RBCK1, SLC7A5, SMAD3, ZDHHC8, NDUFAF7, ZNF326, ARHGDIA, NUP37, ENSG00000227398, KCTD2, STIM1, DTX4, ZDHHC12, RPS6KB1, CDHR1, SLC25A25, SOX10, GTF2H4, CDPF1, LINC01444, KPNA4, ENSG00000280129,
FSCN1, SH3RF3, ENSG00000258285, KLK13, GMPPA, ENSG00000231188, AK7, KIAA0319, LYSMD3, RAD21L1, UBL7-DT, ENSG00000159216, DNAH3, FST, ENSG00000225407, PYURF, ARHGAP11B-DT, MAP3K3, MAPRE2, ALOX15, Z94721.1, RPS15, ROCK2, SRM, STYX,
MIDEAS-AS1, LYPLA2, AC008686.1, GALNT16, CMTM6, VPS35L, AUTS2, RRP12, GAS2L3, FHIP2B, COLGALT1, HPS5, FBXW2, TRIM17, UBE2O, TMEM258, SLC25A5-AS1, PCNX1, ENSG00000236773, BX284668.6, LINC01775, HNRNPA2B1, NPRL2, CHD8, ENSG00000234784,
ATG4A, RARG, PPM1B, FEM1A, CNTD1, MAGI1, ABCG1, VMA12, ENSG00000267581, MLXIP, RAI1, LAMTOR1, SNX21, INTS1, AC015813.4, PPP4R1, MAP3K7CL, ZNF749, RPL18A, PTCH1, OPLAH, PEX14, CDH13, LPGAT1, GNB4,
PSMD14-DT, BZW1, FAT1, ZNF358, LBX1-AS1, PDIA6, HIPK1, GNL2, GOLT1B, GALNT13, AC009133.2, ARHGAP17, PIGZ, AK6, DYNLL1, MECOM, POLE, CA13, SMAD3-AS1, PLCXD1, ENSG00000253455, ZNF737, FABP3, DENND5B, NDUFA6-DT,
PIGB, RIN3, MADCAM1, WDR82, KBTBD4, MIR3180-5, MTUS1, ZNF692, PDE1B, AC034206.1, ZFYVE9, AC106028.5, PNO1, RNF168, PHF23, DCUN1D1, CYP39A1, RNU12, DHRS13, SYN1, ENDOD1, SORD, MANSC1, STK11IP, PCLAF,
NOP10, AC026202.2, ENSG00000258881, AC063977.6, SARS2, RSAD1, MPG, ZNF713, MSC, GABPB2, ZNF614, CNPY2, CIAO2B, CALM1, AL450992.1, RBM11P1, SDHAP4, DENND2A, BPGM, MYOCD, AC009558.1, CLNS1A, PLEKHG4, ALDH18A1, OSTC,
GSDMA, FIS1, GSTP1, DIP2A, RHOBTB3, TBX5, SLC12A4, ENSG00000273331, DYNC1LI1, GRAMD1C, AC015849.2, KDELR1, HMGN1, PRPF38A, SSU72, ATXN1, TTL, MT-TF, TFCP2, ZNF461, ENSG00000265028, MARCHF3, SPRED3, CYP1B1-AS1, GMPS,
FAM50A, RPL24, MARK2, PDGFA, CORO6, RNASEK-C17orf49, VWA5B2, SRRT, MGAT5, BEX4, ENSG00000268278, CEBPG, MIF4GD-DT, GMFB, NSMAF, MSANTD2, EFTUD2, C9orf78, LHFPL6, RNA5SP242, GNPAT, TSNAX-DT, CU104787.1, SCARF2, EAF1,
HEXIM2, AL162713.1, EVI5L, PSME3IP1, SLC22A23, PSMD12, CAMTA2, ENSG00000204121, SSX13P, GON4L, BBS12, CSAD, EXOC3L4, AC138466.1, BSN-DT, SDCBP, AC006288.1, MIATNB, ANKIB1, NRIP1, MAP4K1, SMAD2, SH3BP5L, RSL24D1, CECR3,
ENSG00000267375, NBPF11, MIR3659HG, NPHP3-AS1, PHACTR2, ERVK3-1, ZC3H12C, SRSF10, CNOT9, ZKSCAN5, MBIP, PTPRD-AS1, SETD1B, TSG101, GPR3, PBX3, UPF3B, AC091212.1, DENND3, FAM219B, DNAJA2, CENPS, ACOX3, SH3BP2, RITA1,
BMAL1, TRPC3, MTX2, WDFY3-AS2, GUK1, RESF1, MTX3, IFFO2, CASC2, FLYWCH2, ASH1L, ENSG00000236939, FXYD5, AC093620.1, ZSWIM6, ENSG00000279212, CNTNAP3B, P2RX5, ZAR1, AP3S2, PARK7, MADD, ELAC2, DHX29, LMBRD2,
ATP11A, FTCDNL1, DNAAF6, NECTIN2, STMN1, AC135050.4, RGS3, RAP2B, HNRNPAB, POLR3C, ENSG00000234233, DICER1-AS1, GRK6, SLC25A44, ODC1, SMIM43, C1orf198, TMSB4X, APH1B, DEPDC1B, C6orf132, ZNF48, EMC2, PRR4, FOLH1,
MRFAP1L2, ENSG00000259475, RNF217, PKMYT1, RAB33B-AS1, SMG7, THBS3-AS1, FRG1, GPRASP1, FGF14-AS2, PRDM6-AS1, SUPT3H, TPM2, PHOSPHO2, FGFR1, PSTPIP2, ABCA11P, AC139149.1, LOC101927708, TIGIT, TMEM132A, PSMD10, CCT7, ANGEL2, QRSL1,
RUSC1, HOXB2, CDK5RAP3, TMEM59, NPC1, COL4A3, C2orf92, RGS14, ENSG00000248121, ZNF71, ENSG00000239500, CA10, NOX4, VPS16, MECR, CABP2, LIFR, RABL3, SMUG1, C1orf167, LCP1, SPECC1L-ADORA2A, ANAPC13, ENSG00000205794, LOC124907890,
MMS19, ADGRE3, NCAPG2, ENSG00000267422, TEX10, ADAP1, PIP5K1B, ANKRD45, LZTS1, PSME1, ZNF445, PAN2, ARHGEF1, TMEM259, PPP1R13B-DT, BASP1, MAP2K5, CSNK1A1, ENSG00000234336, KIZ, ENSG00000267395, TUT7, SACK1A, TRIM33, ANKDD1A,
HMGN2, HARBI1, ENSG00000227543, NR2F6, TUBB4A, AGPS, CFAP206, C4orf50, MOCS3, SLX9, VANGL1, RILPL2, METAP1, COL12A1, ENSG00000215146, ENSG00000271727, TENT4A, UNC5B, PDS5A, NPHS1, ZFP82, TSLIG3B, WDR17, LINC01128, SCLT1,
ENSG00000267174, KCTD7, EXOSC4, C19orf48P, PPIB, KRABD2, CCDC121, TFG, IFT38, CCN5, EFEMP1, PFN2, PELP1, SLC25A20, LIPT2-AS1, ENSG00000228242, DDHD2, NR3C1, PIP4P2, ATOSB, SPATA20, FKRP, AC004771.4, CLSTN1, VMA22,
PAMR1, MRPS23, AC008406.3, RAPGEF2, MRPL22, DEF6, AL139383.1, ROBO2, AC144450.1, PGRMC2, KLHDC3, ZNF783, PCDH1, AP3D1, YBEY, BIRC2, IGHV3-23, MINAR1, NEGR1, PSMG3, AC114730.1, ENSG00000225727, KDM6B, NANOS3, EIF4G3,
PTOV1, MAFB, KIFC3, GPX1, ANKMY1, ESRP1, POC5, RRN3, BHLHE40, SIRT2, EEA1, ZC3HAV1L, POLDIP2, MARCHF5, ZC4H2, AC112236.2, ENSG00000230310, ENSG00000241990, TSPAN10, ATP8B1-AS1, ZKSCAN8, FBXO11, ENSG00000236255, ENSG00000260081, GLIPR2,
GABRG3, RGL2, ORC2, BLTP2, RAB20, SPATA7, KAT8, AP4M1, MUC5B, TLCD2, ALAD, CLN6, RNA5SP18, AC005224.1, RABEP2, CCNI2, ENSG00000283635, LOC107984948, ENSG00000278077, ENSG00000274265, ENSG00000231808, SYDE1, ENSG00000225981, ENSG00000260469, PSEN2,
LIMA1, HS6ST3, MIR22HG, ZNF3, SYT8, TTC12, SMOC1, MAP1LC3A, CCDC150, GGA3, PREPL, PDGFB, CLDN3, MPDU1-AS1, ENSG00000279161, MTX1, PACRG, LOC124905134, PPID, LRRC37A3, MIR30A, IDH2, XAB2, MAPK6, LINC02762,
ENSG00000225813, CDC73, H2BC13, DPF3, ENSG00000170919, MBNL3, SZRD1, POU4F2, CCDC138, MAFG, SLC22A4, ENSG00000237637, ATG9A, VIM, BCAP29, R3HDM2-DT, FASTK, METTL9, ENSG00000272556, SAR1A, CHD7, ENSG00000258539, AL139412.1, NDUFS3, RPL3,
AL122125.1, CXCL2, STIMATE, C11orf71, RSBN1L, AVPR1A, IRGQ, PPM1H, BOK, ENSG00000268858, AGFG2, GOT2P7, ARHGDIB, NABP2, SNRPE, DRAP1, FNTB, KDELR2, EDC3, CEP83, ENSG00000251317, SLC9B1, RN7SKP58, CAMK1, IRX4,
CDC42EP4, TMEM198B, IL12A, ENSG00000267552, ENSG00000271361, HOXC13-AS, BLOC1S3, CAPN15, ENSG00000260093, ENSG00000100101, KIAA1328, AC132872.1, MFSD1, PPM1L, INPP1, ENSG00000234350, AVEN, FBXO6, MGST3, ARL4D, PLTP, DCUN1D5, AL359764.1, DCTN1, CDIPT,
ENSG00000254483, DLC1, CALN1, ENSG00000260430, TXNL4B, ENSG00000258507, AL136131.3, OLFML2B, NICN1, CPAP, FENDRR, PLAGL2, MED15, FAM81A, ENSG00000260806, ENSG00000253477, MRPL40, ZNF100, WTIP, AC061975.4, LINC00467, LIN28A, LINC00665, PTPRE, DNAAF10,
PIK3R3, TMEM123, PRKD2, TTC28-AS1, AL035420.3, DVL1, DAAM2, ZNF564, CARHSP1-DT, MIR200CHG, PCOLCE, PCDHAC2, H4C16, ATF7-NPFF, NDE1, E2F7, ALG9, ENSA, NUDT1, RIC8B, PCBP4, ATP2C1, HELQ, POP7, ILRUN-AS1,
ASXL1, POLR2I, MSMO1, NSFL1C, POLR2L, TIAL1, PALMD, C5orf52, MTUS1-DT, LOC124904666, CENPP, CYP20A1, USP14, FRMD6, ELF1, NRBP2, PDXDC2P-NPIPB14P, KRT80, ZMIZ1, ADAMTS5, ZBTB20-AS1, FAM184A, LINC02236, UBTF, FRAT2,
ST8SIA1, DUOX2, ABLIM3, MPND, HECW1, GLUD1P2, ZNF594, FBXO10, RNA5SP174, BCL9, USP22, TMEM61, CAB39L, GNA15, AC007563.2, NCBP2, MT-RNR2, BAX, FGD1, CRTC3, RERE, RAB6A, EPN3, HCG9, ERCC6,
VPS37A, CR1, KCNQ2, MRFAP1L1, SLC25A26, DUBR, ENSG00000255508, CSGALNACT2-DT, COPZ2, FBXO44, MAN1A1, STRN4, PPM1D, CNP, EVA1C, CANX, MAGEF1, THTPA, ZW10, AGBL3, GNA13, NRXN3, FBXW9, ZC3H13, CHKB-DT,
ARAP2-AS1, TOP3A, UBE2F-SCLY, BSN, PRRG2, TRIM71, GREB1L, LIAS, ING4, APEH, RXFP3, FBXO43, SF3B6, ZMYM2, ENSG00000186448, DNAJC18, ITPRIPL2, ENSG00000279799, UBE2D3, GJD2-DT, AL159972.1, RESP18, SLC25A1, TNFSF12-TNFSF13, LOC124904048,
PLEKHF1, CEP55, ENSG00000271086, FAM13C, RUFY3, ENSG00000259054, WWP1-AS1, ENSG00000226964, DCUN1D2, ZNF555, FAM222A, DCPH1, SCOC, DGCR2, RAB26, EEF2KMT, HOMER2, SLC2A10, LOC100506235, MTMR9LP, TPD52, EXO1, TAMM41, MIR34C, TIGD6,
ZC3H14, PCNX4-DT, CACNA2D3, ERCC1, MRM3, DNAI4, SIGLEC6, CABLES2, CA12, WDR4, BRMS1L, ENSG00000267699, GDI2, CDC20B, PPM1G, UMAD1, HIGD2B, RNU5F-3P, SH3TC2, RHCE, GRPEL1, CFAP119, PDE2A-AS1, ALOXE3, ANXA11,
EZH1, E2F8, Metazoa_SRP, ODAD1, CD1E, OIP5, COPS6, TCTN2, EFL1, CDKN2B, KIAA0232, CD6, GLB1L3, ENSG00000256646, CORO7-PAM16, RGS19, UBE2L6, RNF150, LRRC47, GNG4, AL353708.3, ZNF623, KAT6A, PAXIP1, PML,
SLC1A2-AS2, CEP89, DECR1, AC128687.2, FCMR, TSPAN1, EIF2D, ZNF778, CLUH, IGF1R, C5orf15, PCDH9, ZNF581, OSBPL7, LIMD2, EPM2AIP1, POLR3GL, NRGN, GINS4, ITGA1, HPCAL1, EIF3M, ZFP64, BCL6B, PRR15,
RBM33, GPX4, TMEM72, MED8, DIO3OS, DUOX1, GPR108, WDR5B, LINC02722, PCMTD2, DIDO1, STING1, ZNF212, PCYT1A, PDIA4, LINC02142, AKAP5, RNF7, KCNG3, GBF1, ATP9A, LSM2, CYB561D1, AC022098.2, DDX51,
HSPH1, GPRC5A, LIAT1, LRRC37B, ZNF333, TRIP4, GALNT11, RHBDL3, HEATR5A, ANKRD44, NRAV, LINC02724, ST8SIA2, MCF2, MT-TS1, TOMM5, PGBD2, PARP15, SLC9A3-OT1, ANO7, GAPDH, BLOC1S1, LITAF, CKAP5, ZMPSTE24,
TCTA, UROS, HIF1AN, ENSG00000223478, ZNF76, ENSG00000272969, EPHA6, MIR196A2, ALX4, GPR157, CEMIP2, CNOT8, CAPN2, HIRA, SLC25A35, NBPF9, ISLR2, RSPH6A, LPAR2, ENSG00000184012, SHARPIN, ENSG00000246448, DST, FZD4, FAM86C2P,
OAZ1, HARS2, TRIP6, KDM4C, CEPT1, BMF, SLC6A2, EEPD1, ACBD4, DDX19A-DT, NRXN2, PRKCZ, OFD1P17, MTNAP1, SAP30L, TUBB, PYCR2, GPI, ENSG00000273961, S1PR1, TMX3, WRAP73, ENSG00000277599, MEIS1, SNX33,
SLC43A2, ENSG00000272525, SNX16, ZNF395, PTPRB, APOLD1, NFE2, NMRK1, NT5M, PANK4, AL353708.1, ZNF184, LRRD1, IQCB1, TARDBP, GTPBP3, TAP2, ZDHHC20, ENSG00000237398, GOLGA3, UBXN1, RPL37, EPHX4, DNAJC6, ENSG00000230091,
ENSG00000272677, NLE1, MIR4526, MKX, ENSG00000205534, INAFM2, ZNF717, KCNMB4, DNAJB14, CDC42BPB, DPH6-DT, KIF26A, ENSG00000233751, HYLS1, FHIP1A-DT, CFAP298, PLAGL1, ENSG00000272662, PET100, PPP4R4, KLHDC10, RBBP9, KCNJ10, ZNF513, ENSG00000226200,
ZDHHC24, STAB1, PLEK2, AC009831.1, ZNF79, PUM1, NDUFA11, FOXS1, SLC29A4, ENSG00000267582, ATP6AP2, MAST3, MCRS1, CHPF, FAM114A2, PMVK, LINC02731, MAEA, PLA2G6, PSMB9, RBMS3-AS3, AGL, AC135050.5, DHPS, FARS2,
CCDC170, ABR, ENSG00000230530, KRT16, KRTCAP2, CHMP5, NXN, MGST2, AHCY, ENSG00000283151, TBC1D14, AC140725.1, DGLUCY, SMOX, HTR7, SLC25A46, IST1, LOC105371899, CEP19, SLC25A5, KCTD8, RNU6-412P, CYRIB, PHIP, POM121L2,
MAP4, RNH1, LINC02846, NEK2, CHSY1, C14orf93, RER1, GID4, PKD2L2, RNLS, TM9SF3, ITGA5, LRRC20, MRI1, UBQLN2, ABTB2, ENSG00000259164, PTPN4, FKBP3, SLC4A11, HCN3, KIF20B, ENSG00000259319, MRPS2, STEAP2-AS1,
TMEM209, MRRF, KGD4, CLCN6, AC069213.1, MORC4, SDHAF3, FYTTD1, ENSG00000146147, IGFBP2, ZNF827, ACOX1, SNX25, TIMCC, ENSG00000272081, TMF1, RSU1, RBM5, AC092468.1, TMEM185B, ZNF691, PLPBP, FOSB, RBMS1, RACGAP1,
EXOSC9, ZNF836, EML5, PEX11B, PIK3R2, ENSG00000233203, SHISA4, PPFIA1, TNPO3, LSM14A, DDX50, HELZ2, VPS33B, EVC2, TMEM14B-DT, ESYT3, KDM3B, IGFBP7, EIF4ENIF1, GUSBP2, PPARG, ANKAR, Z93241.1, PYROXD1, ITPRIP,
MSL1, ZNF486, ULK1, FLOT1, EMP1, TRIM4, ICMT-DT, CPM, CBLL1-AS1, ENSG00000255326, LOC100130612, PARP11, ZNF280D, ENSG00000269646, SKOR1, NEDD9, PKD1P6, KCTD20, BTG2, ENSG00000240429, OXR1, ABCD4, BPIFB4, GAREM2, MRPL53,
LOC100288001, PEX5L, TRDMT1, RNF111, MBD1, ABCB6, LPAR1, MAPK12, LUZP1, ATP6V1G2, SMIM10, SRSF11, CMC1, ZNF423, AKR1D1, ENSG00000111671, LCOR, ZFP62, ZNF546, NSUN4, OTX1, ENSG00000257252, BLOC1S2, RN7SL795P, ZCCHC4,
ZSCAN30, SCLY, ACAN, CAV2, SCN3B, ENSG00000260572, PFKFB2, ATP13A1, H3C12, TAFA5-AS1, COL27A1, SBNO2, SUDS3, SNTB1, MAPKBP1, SOWAHB, BBOF1, ERCC5, RHOG, ATG4C, TRMT44, MIR3143, CFAP97, SLC9A1, TMEM177,
RHOJ, TTC14-DT, PDE4D-AS1, GTF2IRD1, CCDC178, SDE2, SPX, RPL10A, RPL23, ZC3H7B, HECTD2, BPNT2, CDCA5, NLRP1, IL6R, MOCS1, VCPKMT, IBTK, BUD13, GNL3, MIF4GD, AC008543.5, SLC38A2, ENSG00000265342, PIK3R4,
MED7, ENSG00000261431, DNAJC1, PCGF2, CRLF3, AL451049.1, NDNF, NBPF1, KRT5, NOG, TMEM167B, RNF38, PTK2, RARS1, NET1, TEX264, GPR83, MTPAP, DYSF, CYB5R1, XPO4, AP001269.4, RPL41, MRPL19, CEP170,
AC083880.1, LRAT, MRPL34, FLVCR2, TMEM266, SLC29A2, ANKRD36BP2, GGCTP1, RPUSD3, NAA60, DRAM2, USP21, ENSG00000259788, UBE2V2, TFB2M, TYSND1, SSPN, RPL17, IREB2, ADAMTS3, AC005342.1, PCBP3, COMMD8, POLG-DT, COX10,
SPCS3-AS1, NDRG4, TP53, ENSG00000269921, BCL6, JCAD, AC006449.6, IRX5, BHMT2, ZNF232-AS1, ENSG00000234636, MIOS, ELP1, AC108136.1, TOX-DT, UNC79, ENSG00000263627, GALNT15, ZNF426-DT, NT5E, NPR3, SURF4, UFL1, CS, TMPO,
H2BC15, SYT11, ZNF25-DT, TOLLIP, CNRIP1, NFASC, AC144836.1, ENSG00000225880, MRE11, ECHDC1, USP47, ASIC3, AC009093.2, ZNF724, ZCCHC18, ENSG00000230039, CLHC1, LOC105370921, ZC3HAV1, ADAMTSL3, ENSG00000260213, DUSP6, KRT10, ENSG00000266824, IKBKB,
PIR, GARIN5A, ICMT, YPEL5, C9orf85, AP006287.2, PARP6, GLS2, MIR6853, SHLD1, ENSG00000181135, AP3M2, ENSG00000251630, ZNF114, SYNPO2, ZBED5-AS1, EP400, ACAP2, LOC101927608, MYO18B, SLC35A4, BOLA1, ZKSCAN2, ENSG00000245694, ADCY6,
PYCR3, PIERCE2, DENND4C, VCF2, DNAI1, ENSG00000260170, ENSG00000255339, AP003555.1, MUS81, SPOCK3, FRZB, NALT1, ITGA2B, IARS1, TRUB2, ENSG00000278205, USP46, ENSG00000254635, CHID1, AC067930.1, GABRA5, SLC9A7P1, ENSG00000257135, SPOCK1, AC104187.1
